Organism: Homo sapiens
Source: GenCC gene-disease validity submissions

Genes (2):
- PAK2 (p21 (RAC1) activated kinase 2): supportive (autosomal recessive, Orphanet) PMID:33693784
- COL18A1 (collagen type XVIII alpha 1 chain): definitive (autosomal recessive, ClinGen) PMID:10942434 PMID:12707952; strong (autosomal recessive, Labcorp Genetics (formerly Invitae)) PMID:10942434 PMID:12415512; definitive (autosomal recessive, G2P) PMID:10942434 PMID:12415512

Disease: Knobloch syndrome 1
Identifier: MONDO:0800167
